Organism: Arabidopsis thaliana
Source: Gene Ontology annotations
Aspect: molecular function
Evidence codes: IBA biological aspect of ancestor; IDA direct assay; IEA electronic annotation

Genes annotated directly (1):
- QC (glutaminyl cyclase): enables, IDA PMID:17261077; IEA; IBA

GO term: glutaminyl-peptide cyclotransferase activity
Catalysis of the reaction: N-terminal L-glutaminyl-[peptide] = N-terminal 5-oxo-L-prolyl-[peptide] + NH4+.
Identifier: GO:0016603
Parent terms: is a aminoacyltransferase activity; is a catalytic activity, acting on a protein
